GO term: IMP dehydrogenase activity
Species: Arabidopsis thaliana
Database: Gene Ontology annotations
Description: Catalysis of the reaction: inosine 5'-phosphate + NAD+ + H2O = xanthosine 5'-phosphate + NADH + H+.
Identifier: GO:0003938
Parent terms: is a oxidoreductase activity, acting on the CH-OH group of donors, NAD or NADP as acceptor
Aspect: molecular function
Evidence codes: IBA biological aspect of ancestor; IEA electronic annotation

Genes annotated directly (2):
- AT1G16350 (Aldolase-type TIM barrel family protein): enables, IEA; IBA
- AT1G79470 (Aldolase-type TIM barrel family protein): enables, IEA; IBA
